NAC016 (AT1G34180) (part 4 of 4)
Arabidopsis thaliana, AGRIS AtRegNet

DAP-seq targets, PMID 27203113, continued:
AT5G15010, AT3G13965, AT4G22460, VPS34, AT4G04296, AT5G41660, AT3G07820, AT2G38790, AT5G50020, AT1G53440, AT1G01660, AT2G17000, AT1G73110, AT5G45630, AT3G58270, AT5G37000, UBC9, AT5G60570, RAC2, SCPL45, PIP2A, AT3G48515, AT5G44500, AT5G26010, AT3G30747,
AT3G51190, AT1G72480, AT3G11402, RGL3, AT5G14900, AT4G18340, AT5G15000, AT4G12150, AT3G23270, AT5G17830, AT3G24060, AT1G18390, AT1G29700, AT1G32910, AT4G16060, AT3G20980, AT4G30872, AT5G66500, AT3G44960, CLE17, AT3G29830, AT2G14288, AT2G17850, AT3G06390, AT3G51050,
BR6OX2, ARP4A, WNK9, AT1G18910, AT5G41800, SAUR29, AT4G10910, RecQl3, AT4G32290, AT1G67105, RR16, AT5G22200, AT4G39670, PRMT6, AT2G33010, CLF, NAC048, PP2-B5, GRP5, OHP2, AT5G24205, NUDT24, AT1G16310, SCL3, AT3G25815,
AT5G49130, PHT3;2, AT4G17610, AT3G02480, AXS2, CYP705A28, BGAL9, PEX22, TBL37, AT3G43826, AT1G09400, AT1G78830, ACP4, MC9, AT1G10890, SR1, BOP2, AT2G18115, MAKR4, ASA1, AT4G00342, AT2G02050, AT1G73490, AT5G10160, AT1G28650,
AT3G15860, AT5G14470, SAG101, ICME-LIKE2, BEH4, AT3G60520, AT1G53100, AT3G46860, AT4G20080, AT2G31410, ABCA2, AT4G22090, AT4G10740, AT3G13910, HAF2, AT3G30849, AT1G52130, AT2G26455, PPI2, COB, PRA1.B2, DRP5A, AT5G35738, AT4G30490, AT3G29788,
AT3G09550, AT1G28390, AT1G18830, MYB97, RBL1, AT3G59068, AT2G29679, AT2G28660, AT1G70000, SWI1, AT5G39880, TET8, AT5G11830, AT1G31490, UGP1, AT1G27285, TIP5;1, OFP8, UNE17, NPC4, AT1G68220, CYP71B30P, AT2G15695, ENA, AT5G53960,
CYS1, ADC1, AT3G15870, ARI10, AT1G29160, AT2G04066, GulLO1, ABCC10, AT5G56050, AT1G14260, AT3G18510, PRD3, AT4G30230, AT4G03816, AT3G20990, AT1G62290, AT1G52100, ABCB17, AT1G13610, AT1G33550, SKD1, AT1G56120, AT3G51940, AT4G04410, CYCA1;2,
AT3G57250, ACT4, IDD12, CKB3, AT5G05640, AT2G27410, AT1G57630, AT1G62950, CDC20.5, PSD1, LYK4, GHR1, CYSA, AT5G64735, AT2G03610, DRNL, AT3G44006, AT2G45720, AT5G24390, AT4G25800, NAC015, AT1G64065, AT3G13277, AT2G38590, AT2G44120,
AT4G31890, AT3G45480, AT3G06090, AT4G40070, TSF, CYP86A2, UBP18, AT3G56220, AT4G23730, MYB74, ATBETAFRUCT4, AT5G66550, AT5G16410, AT5G62623, CHX14, AT2G31720, AT5G41300, AT5G42690, GH9C1, FLA2, NPQ7, AT5G38020, AT4G05030, AT4G26060, ABCG33,
AT3G29615, ABCB9, PE11, AT1G72780, AT3G08990, AT5G56850, MLO10, AT3G27025, AT1G54230, CIPK18, ABCD1, BGLU32, AT2G47740, ASHR2, AT4G26375, SDG35, AT2G16450, AT1G20795, AT4G07795, SEN1, AT3G60318, CRK23, AT3G43840, AT3G11300, AT2G21340,
AT2G36792, CYP94B2, AT1G60060, AT4G03630, AT3G59240, AT1G31760, AT4G00610, AT1G13480, PP2C5, UMAMIT39-psi, AT2G01820, AT4G00780, AT1G53630, AT1G07460, MSL9, AT3G58050, AT1G51000, AT1G52020, AT3G63210, CYCA3;3, HTB2, GLYI8, AT3G18050, AT1G68730, AT1G78940,
AT1G66910, AT1G54860, COBL11, AT1G36220, AT3G46650, GH9B13, CP1, AT5G04810, WRKY9, AT1G08800, AT1G63100, IGMT1, AT3G28160, CRR2, AT1G05330, AT3G44805, AT3G14760, CDF3, AT5G58660, AT2G01630, AT5G14940, AT2G31990, AT4G36580, AT3G11385, NIT2,
AT2G27900, GAUT2, AT1G28395, AT4G15061, AT1G72131, AT1G73340, AT1G27690, AT3G10845, AT5G26090, UDG4, AT4G25370, PUB9, emb1187, MSL4, AT1G06450, AT1G37050, AT2G03010, NDA1, AT5G24600, AT3G49725, PDF1, AT2G30190, AT2G04039, GT72B1, Cand8,
AT4G26490, AT5G55780, AT3G23460, CCD7, ASAT1, AT1G36420, MAP1D, AT4G10390, EDD1, chx28, AT3G57470, AT5G05900, AT5G16930, CKL2, ABO1, LTP12, AT5G07571, TBL15, AT1G01450, AT5G41505, AT5G65500, NUDT5, MES9, AT2G28625, AT3G48020,
AT1G29660, HOT5, AT5G44330, AT5G61890, AT4G35655, BIG, AT5G03180, AT2G45940, AT5G47060, CWINV5, AT1G72180, AT2G47330, AT1G30860, AT5G51220, AT5G45510, AT5G05190, DIM1A, AT5G18370, ABCG22, CYP96A2, AT4G30370, AT3G53490, IGPD, CIPK26, AT1G25300,
AT5G49530, CHIA, AT5G59130, EMB3135, GDH2, AT1G16320, IGMT4, AT5G05790, PERK7, PHT1;4, AT4G08262, AT2G16420, GDH1, GATA1, AT3G25450, AT4G29090, AT2G36920, ROPGEF5, AT2G18190, AT2G29770, AT1G13570, MUB1, AT1G77750, AT5G07090, AT4G35025,
AKN2, AT2G18780, QRT1, AT1G65560, MYB83, AT4G31520, AT3G22730, AT3G10910, CYP71B24, AT3G07120, AT5G42053, AT4G27360, AT5G53240, AAE3, AT3G18170, AT5G47950, AT4G35360, AT3G04440, AT1G61660, AT1G04457, CNI1, NAP12, AT4G00390, AT5G44850, AT3G55080,
AT5G60530, AT5G40460, AT3G52530, AT4G32250, SYP52, RARE1, PD1, AT3G32047, AFP2, LEJ1, AMR1, AT5G41109, AT5G45210, AT5G63380, AT5G04840, AT5G02385, CPK20, GT2, AT1G17030, ADAP, AT3G42178, AT3G17520, AT1G04090, AT5G03250, SDR1,
AT2G01240, AT3G53810, AT1G63980, PDIL5-2, AT2G14692, AT3G59455, UVR8, AT1G75140, AT5G13250, AT2G41780, AT1G18490, AT5G34920, VPS24.2, DYT1, AT1G45063, AT4G30090, AT3G48980, AT5G03140, AT4G08330, LHCA3, FBA8, AT1G69020, AT3G42713, AT5G48412, AT3G50180,
AT3G15940, ZW9, AT1G52090, CPK4, AT4G22505, AT4G36840, AT5G17270, AT5G32520, AT4G30330, AT2G29370, AT5G08690, AT2G16460, APD2, AT3G13630, PIP5K3, AT5G16720, AT1G35340, AT5G20181, AT1G62920, ACHT1, PATL2, AT4G23680, HB-12, DGAT3, AT1G33510,
AT4G30150, AT5G52355, AT1G22100, AT3G28560, LAC12, SUS2, AT4G15050, YSL7, AT2G15765, AT3G62260, ABCA6, AT2G48090, PI4K GAMMA 1, AT1G31990, AT3G01240, CB5-A, PARG2, GH3.3, AT3G15430, AT1G06137, LCR63, AT4G19580, AT2G20270, PETC, RAD23A,
AT1G01390, IAA10, AT5G14430, MMZ3, AT3G18860, AT3G02900, AT1G68620, AT4G31050, IGMT5, AT5G11412, AT1G65541, AT1G21960, CIPK17, PXY, BRCA2(IV), AT5G23280, AT4G31660, AT2G29430, AT3G10116, U2.7, bZIP43, AT4G20420, AT5G26150, AT4G34480, G18E,
PGSIP3, 3xHMG-box2, AT1G04140, AT5G37280, AT5G11090, ARI6, AT5G06890, PUP3, MEKK3, AT4G21950, AT4G06658, Kin3, AT3G51950, AT5G42610, AT1G34095, AT5G49090, AGL51, AT3G13525, CCMH, AT3G01660, AT4G01150, INP1, AT1G09640, GALS3, AT5G18720,
AT5G35570, AT1G63770, LAC8, AT5G14590, AT5G53910, AT1G63580, FLK, AT4G09130, AT5G22730, U2.3, GSTU23, AT3G11510, AT4G16580, AT5G39460, ATM, TSC10B, RAD9, AT4G15755, AT1G07050, AT3G51540, AT1G26580, AT1G29880, AT5G37550, RP2, EXPA14,
GRL, AT1G69860, AT5G45000, AT2G10610, BAG2, AT1G34470, AT4G23040, AT5G25440, AT2G21080, FER3, AT4G08032, AT1G15160, CYP71B16, PMT2, AT5G04310, AT3G56610, LBD25, AT1G23200, AT1G80580, MBD3, ATATH8, AT2G35382, AT2G41730, AT1G67570, AT3G52870,
AT5G11970, AT5G50230, HDG7, RPL24A, SK5, AT5G10040, CAM3, HAC12, AT2G01460, AT3G44605, EXO70H3, AT1G04430, AT4G22185, AT2G42470, AT3G03280, AGL94, AT1G68845, AT4G15520, MYB95, TRM27, GNA1, GATL6, AT4G29400, AT2G02700, RR17,
SIM, AT4G20730, AT5G11620, HDG4, SRO4, CPL3, DOR, AT5G55560, AT1G78640, AT5G45360, ARCK1, PMH1, AT3G21570, LHT7, AT2G45685, APX6, SAL2, CYP81G1, IPK2BETA, AT1G68960, ChiC, NAC014, AT5G04780, AT1G50690, AT5G46013,
VTC5, FAF3, AT5G66070, AT2G22460, AT1G76590, ERF9, AT2G28720, AT3G33058, chr31, RABH1c, WRKY68, RPP27, AT2G25360, AT5G07380, AT5G12300, AT1G44075, AT5G35800, AT1G26798, AT1G52620, EXPA17, smB, AT1G63550, SGT1A, AT3G13882, AT1G28260,
AT5G53420, GDU1, MIR868, AT1G33475, AT5G26620, AT1G04470, AT1G12130, MT1A, RPP13, NDB2, WRKY66, VDAC4, XPB1, AT4G21323, AT2G42180, AT1G55050, AT4G13100, AT2G22050, AT4G09690, AT1G51802, AT5G26810, AT1G57810, AT2G04250, SPO11-2, AT5G37710,
AT3G45935, AGP19, AT2G35900, AT5G14011, HINT 2, ATG8E, EXO70E1, AT2G10120, AT2G20760, GONST2, CYP706A3, AT4G21420, AT1G18960, AT1G34500, AT2G18930, AT5G35688, ARASP, AT2G28970, FMO GS-OX3, AT1G80280, AT3G28310, MAKR6, AT1G05220, AT4G04547, AT5G10690,
AT5G39863, AT1G21530, AT2G13110, AT3G62570, AT3G51150, AT3G54800, SADHU1-2, AT1G54010, AT5G01070, AT5G55132, AT5G65100, AT3G48510, AT5G35070, AT3G02360, GIP2, CYP71B3, AT4G27720, AT3G59440, AT1G44940, AT5G28405, AT5G64250, AUG3, GEA6, AT1G78070, AT4G09040,
APK2A, ACS1, ALP, AT3G11370, CXE5, SERAT1;1, AT1G25500, AT3G26935, CRL2, AT4G16563, TLP9, AT3G28190, AT3G49070, AT1G16560, AT4G19440, AT3G25597, UGT85A3, AT1G56620, AT1G32460, TBL11, AT1G28930, AT1G02570, ATPMEPCRC, AT4G16830, AT5G37920,
CYP78A9, AT3G22270, AT5G31702, CYP706A1, AT1G33813, AT2G21820, AT5G57460, AT3G03370, AT1G23330, emb2076, PPR336, AT1G07220, AT5G60160, PUM11, PHT1;6, AT2G28920, AT4G03566, AT2G17880, AT1G75770, NET2D, PERK6, MAP3KA, AT3G18282, AT1G25550, AT3G24460,
AT5G02950, ABCB14, WES1, AT4G36988, CYP706A2, CPK27, AT3G09100, AT4G24060, AT1G70110, AT4G16150, CYP706A5, AT4G04940, SNZ, AT1G51860, AT5G22490, SHB1, CDC45, AT5G53410, SIP4, AT3G17620, NAT7, AT3G18957, AT2G47560, AT5G15265, AT3G20541,
PP2-B2, AT5G53770, AT5G46950, AT3G13600, AT3G28412, AGL52, AT5G03130, AT2G22795, AT5G60720, EXLA2, FLA17, CYP81H1, DUO3, AT3G59845, AT2G43150, NUFIP, AT3G43590, AT1G13670, AT4G31355, AT1G35360, AT1G75210, AT4G20790, NPY5, AT3G47530, AT4G04545,
AT1G17620, AT5G16430, AT5G63710, PDF1.2c, AAE15, AT1G43886, AT2G35030, FRI, AT4G19112, AT3G09570, BRX, ATPUP20, AT3G03510, AT5G05220, PBCP, MIR160a, AT5G57760, STRS2, SDR2, TTN8, AT3G44704, NIP2;1, AT1G33590, AT5G28235, AT4G00232,
AT4G35905, NAC046, AT3G43950, TPS2, DEG3, AT5G42410, SCL21, AT5G02140, AT3G61410, MEE45, AT1G66260, AT1G03710, LPP4, AT1G48405, MDP40, SPL2, GATA9, AT1G33030, AT1G22430, AT1G17310, AT4G17810, ABO5, AT1G25570, GTE3, AT2G41990,
AT1G20750, AT4G35270, CYCH;1, AT3G45490, AT1G23560, MC3, AT5G01175, CBL9, AT5G34431, CASP, AT4G16155, CLV1, AT1G11572, AT2G21640, AT2G24340, AT5G41320, AT3G14960, BHLH101, PUB13, AT1G52140, AT5G33533, AGO1, AT3G32050, AT4G01760, AT3G23740,
AT2G42290, AT3G62630, AT4G04480, AT3G60920, AT4G12065, AAE11, ARP, PAPS3, AT5G18540, AT2G42460, ICK6, AT1G42310, AT5G18790, NAPRT1, AT5G55320, AT2G11880, AT5G15948, MLO12, AT4G06635, AT5G16730, PAP85, UMAMIT13, AT3G29786, AT1G69160, TIP1;3,
AQI, AT5G51420, AT2G48020, PHT1;8, PHYA, AT5G35450, RPF1, AT1G23340, AT2G45180, AT3G58360, AT5G38380, AT2G02770, AT5G02580, SNF7.2, AT1G61750, CMPG2, AT5G19510, AT4G16200, LCV3, AT1G68820, ABCC14, AT2G14878, AT1G58225, AT3G03070, AT1G32880,
AT5G24220, AT1G66940, ADH1, SWC2, AT5G49770, ZFHD1, AT1G63870, AT5G65205, AT1G34545, CP29, DOG1, AT2G02630, IAA2, AT3G26130, AT2G39690, CAP1, AGL82, AT5G05020, UGT76C2, PGP10, MPK2, SETH1, ACS, AT4G30040, AT5G54820,
CPK14, ALE2, ISU2, AT1G67020, CIPK12, ACT3, CNGC1, AT1G22420, ABR1, PAP26, PUP16, APPR6, CYP89A7, EDA30, DGK2, AT1G72100, AT1G52220, TH1, AT5G37490, AT5G51250, AT3G50710, AT3G51700, PYL4, PORB, AT1G71866,
AT2G07550, AT4G39590, SRF3, RDR6, AT5G51380, AT5G11730, BAG7, AT1G76580, AT2G07180, BCAT-1, AT5G20090, OSM34, XGD1, AT5G58787, AT4G10690, MET1, LIP1, AT2G19920, IDD4, AT2G13120, ZFP7, AT1G64800, NUDT4, AT1G11990, AT1G13230,
AT2G44175, AT1G28590, AT3G58720, AT1G31300, AT3G30216, BTI1, AT5G60060, AT4G10540, IAMT1, GTR2, AT4G23500, scpl2, AT4G02740, AT4G39235, RHS13, LHCB2.3, LACS7, PGL5, NIP4;2, SBE2.2, AT1G06090, ROPGEF2, NCED6, AT1G04295, AT2G28780,
AT3G49668, AT5G43800, AT5G16030, AT4G31980, AT4G28570, ChlAKR, DRP4A, AtS40-3, LEA, MIR776, AT4G33985, GAMMA-TIP, AT1G47860, AT4G15040, AT3G07025, AT3G54520, SHOT1, AT5G22840, AT3G30852, TTL4, AT3G44264, AT2G35380, SAUR28, CYP71B21, AT2G15500,
MEE57, AT5G25330, AT5G33370, AT3G12260, AT3G14240, RTFL1, AT2G05845, RIP3, AT1G22180, PBD1, AIRP2, XTH16, AT3G29431, VLN5, AT3G09930, GAUT13, AT3G30717, AT4G39985, CYP71A12, SDG2, AT4G08910, AT1G75510, AT1G65070, RBL4, AT2G30090,
AT5G48650, SSL4, AT1G52155, AT4G05240, CYP76G1, AT5G44440, AT3G07310, TPS7, HKT1, AT5G37460, AT1G52857, AT2G15830, AT2G26135, GRP16, AT1G50400, RRF, AT1G21260, AT5G33421, AT1G27200, MCM8, AT2G35330, EXPA19, CYP78A10, AT3G05460, SSL2,
AT1G67430, AT2G34123, PR5, AT1G69060, AT1G58265, STRS1, ATPC1, PHR2, AT5G17960, HAF01, LQY1, PCB2, AT4G17140, AT4G13611, GOA, NRT1.6, AT3G54925, AT1G70550, ABCF1, SDH2-3, AT5G03870, GA20OX4, AT4G31680, AT5G03620, GH9C2,
AT5G58640, AT4G26385, AT2G20420, AT3G22080, AT1G12960, GSR2, ESM1, TRFL4, AT3G15536, RNS2, CYP76C5, AT1G11210, ANX2, AT4G35680, KCS19, AT5G34864, AT5G15190, AT1G61060, KCS18, AT2G31460, AT1G78780, AT3G13310, TPS1, AT2G25120, AT5G29024,
AXR1, AT3G11210, BEE2, MCCA, AT3G62455, BTS, FUM2, MPK19, AT3G45810, HCF244, GH9B9, AT2G37320, AT1G49832, AT4G02190, AT5G49610, AT5G57060, RLP48, AT3G04590, AT1G03350, UBQ11, AT2G29910, AT3G42570, AT5G58920, sks11, AT3G22961,
SIRB, AT5G25840, AT2G22530, AT2G12461, AT1G75730, AT1G06930, CXIP2, AT1G19530, AT4G32510, ECP63, AT3G50910, AT3G57280, TET6, RUS5, PIP5K9, TOP1ALPHA, NET2B, AT1G70380, AT1G13485, PLDALPHA3, AT4G13440, AT2G43240, PUB4, AT1G30470, BRL3,
AT2G18670, AT5G02920, AT1G50870, AT1G75810, RPL12-B, AT1G74290, AT1G36790, AT3G61820, AT5G18730, TIL2, SBT3.3, AT1G36078, WRKY10, AGL56, AT1G49310, SPL7, AT3G09915, AT4G24320, AT4G05590, UGT74F1, AT2G21480, AT3G50800, AT4G23580, AT4G37705, AT1G61480,
ATR2, ATS1, GPX2, AT2G25380, AT2G35050, CIPK22, ABCG19, EHD2, AMY3, AT1G43020, COL5, AT5G57720, AT1G30750, NAC052, ALDH2B4, RABA1d, AT1G72720, AT5G66985, AT4G34950, ACA9, AT1G05615, CYN, GulLO6, AGP41, PUT1,
MIOX5, ADF11, AT4G19760, AT5G59760, AT4G02950, AT5G49665, AT4G03290, AT1G60160, AT2G17940, AT5G34869, CIP1, AT3G30875, AT3G05620, AT2G34910, AT3G05155, CYCP1;1, STP1, LHCA4, AT2G39850, AT3G42622, GGPS4, AT5G33285, AT1G66630, AT5G16640, AT4G02650,
TBL27, AT5G01650, AT5G24070, AT4G22900, OPT5, FLS6, SYD, FZR3, AT4G09090, BHLH32, AT3G45850, CDC25, AT4G21620, AT1G63220, AT3G02300, AT2G14830, WVD2, FBS2, LAS, AT1G06640, AT2G24834, PAP13, AT2G32150, NAC089, ATL15,
AT4G17660, FASS, AT5G32112, CIPK16, ZAT7, AT1G29010, CUL3, AT5G38850, AT1G10980, AT5G45085, AT5G28470, THH1, AT5G65950, MYB77, AT4G08351, AT3G05193, AT5G46130, AT4G21910, LURP1, AT1G79245, WRKY51, AT2G05800, FLA21, AT2G14840, AT3G42540,
DOX1, AT5G61360, AT5G15340, AT2G37110, AT5G22850, WRKY55, XCP2, ROC4, AMT1;2, TOPP6, AIP2, AT1G61360, AT5G39095, HMA3, PDLP4, XTH31, SUC5, DSEL, PDF1.5, CHX4, ABCC4, AT5G12280, AT3G61490, AT4G08740, AT5G39785,
AT3G46600, PAL4, ABCG24, ETR1, AT3G59590, AT5G12360, AT3G25610, RAB28, AT5G48740, PSKR1, PSY1R, AT1G31935, AT4G35380, TH7, AT1G65230, AT5G04010, BOR4, AT1G61050, AT1G15370, AT4G08895, ARPC3, PTL, AT3G49055, AT2G44070, LAC11,
AT1G71865, AT2G04820, AT1G56230, AT1G20990, RGP3, AT1G29600, AT5G43440, AT2G36695, PnsB2, AT2G46600, AT4G22250, AT5G44973, AT1G74940, AT2G21300, AT4G20800, 5PTase14, AT5G24200, WRKY65, AT5G18340, AT1G13730, LRB3, LCR2, AT2G16840, AT5G04440, AGY1,
AT2G33190, AT2G37290, AT2G34820, AT2G15345, NRT1.5, A/N-InvF, LSH3, AT5G54010, AT4G37290, AT5G47300, AT4G23540, AT1G33660, AT3G09130, AT5G59960, AT5G48690, GRXS17, AT3G26782, AT1G50580, AT1G20740, AT5G57887, AT4G06477, AT1G35330, AT4G10530, AT5G28635, AT3G06880,
AT1G43005, AT2G32750, AT3G04750, AT1G69900, AT5G49680, AT5G56980, AT3G09020, AT3G44410, BIO1, AT1G33290, AT4G06676, AT5G01010, AT2G41930, AT1G56040, AT2G19960, AT4G15980, TCP16, AT3G59620, TAF11b, AT2G43480, AT2G41178, AT1G57720, CYP708A3, AT5G62900, AT3G45940,
AT1G74820, AT3G52030, AT1G30455, MAN5, RTFL15, AT3G44640, AT1G33230, AT1G48530, PDLP6, FRK1, AT3G23860, AT1G54120, AT4G09120, PIP2;4, AT1G49580, AT5G59190, RTNLB13, AT5G51800, AT3G32925, WAKL4, AT5G50340, AT1G69630, AT3G09180, AT1G02620, AT3G22870,
AT1G51790, AT5G43920, AT5G19440, AT3G28010, LACS1, AT1G68780, AT5G59070, AT2G29860, UGT73B2, cPT4, PTAC15, AtRZ-1c, AT2G04840, SMO2-1, PUP8, AT2G34020, AT5G18400, AT2G37440, GLIP3, AT1G22160, GL22, MIR858a, AT2G01920, MUG1, AT3G54570,
AT1G77730, AT3G26580, AT4G17470, NAP1;4, PMEPCRF, AT4G23610, AT1G63430, AT1G23520, ATHB-15, NEF1, AT5G02890, PnsL1, TUA5, AT5G26200, AT4G15740, AT5G37910, AT2G38950, AT5G06278, TPK4, HB23, AT2G01580, FTIP1, AT1G22270, PIL2, AT2G05580,
DIN10, AT4G27595, UBC30, AT2G41670, AT1G61610, AT4G23080, AT2G34030, AT5G66770, AT3G60510, AT1G35570, LAC7, AT4G34450, AT3G20620, AT4G19050, NTL, CYP705A21, AT4G23720, CYP81D3, LCR47, AT5G03480, GATL5, AT2G02030, CYP704B1, ABCB4, THAS1,
AT5G36190, AT2G43795, AT1G64840, AT5G10455, AT2G25480, PDK1, AT5G37130, AT1G49100, AT5G67040, LpxA, AT3G19460, AT1G60890, AT4G16240, bZIP52, AT4G24110, AT4G13110, AT5G61910, PYD1, ALN, AT3G01322, AT2G44580, IPT2, AT2G41480, MYB87, PUM16,
SAMBA, AGL98, AT2G25190, AT1G48970, AT5G44680, AT1G13190, EBP, AT5G03495, AT3G01950, AT3G19990, AT3G23620, CYP71B4, AT1G17615, AT3G45790, AT4G16900, SCPL7, AT1G26140, AT5G41250, SHM6, AT4G26055, CMPG1, AT1G35880, AT1G72810, RDH2, LEA7,
RIBA3, AT4G11550, AT5G45410, UBC10, MYB119, HA8, AT1G48120, AT4G26340, MYB17, AT1G30975, CPT, AT2G16050, AT2G18540, AT3G63020, AT5G12340, AT4G08108, AT4G05265, AT3G62650, AT5G55440, AT5G19590, AT4G22758, AT2G04800, AT2G45406, SNRK2-8, TBL34,
SCRL11, AT2G35820, PI4K GAMMA 4, AT2G01023, AT1G61760, AT5G56890, AT2G42920, AIG1, AT1G73710, ABCB13, GRP9, AT3G61560, AT1G14650, AT4G15390, AT2G21290, AT4G28670, ANNAT4, AGT2, AT5G41710, CPK31, AT3G46360, AT2G13623, AST91, AT5G19120, HMGS,
AT5G16330, AT2G46780, AT4G29710, AGL78, TRM15, LPPgamma, MIPS3, VDAC1, AT4G30400, AT1G52810, ILA, AT5G22310, AT4G27190, AT2G02730, AT5G16800, UMAMIT46, AT1G72350, AT1G66780, AT2G05500, AT3G42430, AT1G21400, AT5G54100, AT2G38100, AT3G22490, AT4G16920,
AT3G01472, AT1G58230, CASP1, AT5G21280, AT1G67800, AT3G58860, AT2G27750, LAF1, AT2G30600, SCPL13, PAD3, COX15, TFL2, MUR1, AT4G00467, PREP1, AT3G46210, AT1G33470, APTX, AT3G16560, AT2G07540, AT4G22233, PLS, AT1G64830, AT2G43535,
FAB1C, AT1G09280, AT1G34520, AT2G05120, GSTF12, AT4G24015, AT2G27480, EXLA1, CHX3, WRKY4, AT2G14710, AT1G18470, AT5G65600, AT3G57850, AT3G54440, MGT5, SCI1, AT1G14185, AT1G18485, AT4G17200, AT2G39170, TMT3, COL4, GL3, AT1G20800,
AT4G09950, AT2G16230, AT1G55170, AGL20, AT4G02170, TSM1, AT4G27435, AT5G02220, RAV1, AT5G35555, GSTU22, AT2G06500, FBA4, LTI65, AT2G32140, AT5G42203, PGP1, AT2G46630, AT4G16748, PFA-DSP3, AT59, AT4G33850, AT5G63700, AT1G09160, AT1G55230,
AT2G32360, YSL4, SAR1, AT1G18265, ATU2AF65A, AT2G42170, EMB2279, AT1G67635, AAT1, HSP23.6-MITO, CPK13, SCE1, AT5G42120, AT1G62420, AT4G37820, AT3G03770, WAVH2, AT1G13410, MYB41, FAD6, RTFL9, AT4G29120, PYK10, AT1G48440, AT1G31920,
AT3G25545, MORF4, AT1G26350, EMB1923, arpc2b, CSY1, AT4G04404, PAP3, AT2G26692, RPS4, AT5G08010, AT5G34868, AT2G07687, LpxB, AT4G13230, AT1G44542, AT3G60850, RLP38, AT1G67750, EDA5, AT3G04840, AT1G62660, AT5G17160, AT3G45560, ATDAD1,
AT1G14518, ATTPS6, AT3G33154, AT5G02420, AT2G28315, AT5G41170, AT4G08076, AT3G25233, AT1G79480, AT5G40050, BSK6, AT1G14090, ATCSLA09, AT1G68238, AT1G80450, AT4G08945, AT1G35630, NUDT10, AT3G08640, AT2G45300, AT2G29970, GlcNAc1pUT1, AT5G11820, EXPA15, GulLO5,
AT3G45450, AT4G01533, ABCI15, AT2G41770, AT5G44940, NAC093, AT5G13780, MS3, AT4G23490, AT5G13370, AT1G30430, AT2G16310, AT3G42270, AT5G38540, AT2G22360, AT1G14780, AT5G03500, AT2G29160, TK1b, AT2G21550, AT2G01800, AT5G19390, AT5G35720, CARAB-AK-LYS, LIG1,
AT3G48195, AT2G10660, AT2G43880, ZIP3, AT3G57840, WIT1, AT5G44060, AT4G22730, NAC097, MBD11, AT1G67340, AT4G28330, BGLU11, AT1G29650, NAC3, AT2G13230, AT3G23770, AT3G45670, AT3G52270, AT5G24820, AT4G28300, ACBP1, AT3G15570, RTFL10, KAPP,
AT4G30900, AT3G46840, AT1G78140, AT4G17245, AT3G07150, AT5G33355, AT5G19640, AT1G79640, CYCB2;4, ADR1-L2, AT2G34270, AtIPCS2, bZIP68, AT5G17250, MPK20, RIC10, AT2G40710, CAO, AT5G53451, AT3G23360, AT2G24800, AT4G24977, CRS1, MYB11, AT1G57830,
MIR169i, MC2, AT5G03905, AT4G20880, AT2G40995, CALS5, AT2G36240, ABA2, AT5G22040, AT1G10730, AT4G01810, AT5G48570, NAKR1, ABCA3, AT2G18560, EIF3E, AT1G13200, AT3G61920, SRP2, AT3G10240, AT2G24545, AT5G52690, AT1G21480, AST56, NIP5;1,
GH9B10, JMJ18, FHY1, EXPA4, BPS3, WRKY6, AT1G55365, AT3G42047, AT4G06558, LIL3:1, PAP14, AT1G71710, AT2G31710, AT1G14686, AT2G19420, AT4G35589, AT1G73875, AT3G57380, AT5G02940, EMB2730, AT4G15270, FAF1, SMU2, AT4G26550, AT5G26600,
AT4G12600, AT5G57170, AT1G05960, AT3G49960, AT5G28220, AT3G27180, AT1G49280, AT4G05310, AT5G41500, AT1G31370, RSH4, AT4G02250, AGL49, AT3G23880, AT4G01000, AT5G03030, HIT1, AT4G03435, CYP94B3, AT3G21620, PNG1, AT5G23930, AT5G54560, AT4G03220, CNGC6,
AT1G74929, AT5G40310, SPS3F, TOR1, AT2G24650, AT1G22700, AtIPCS1, DXPS1, AT4G18580, AT3G28040, AT5G27800, AT5G26050, AT3G10120, OCT1, AT4G22485, AT1G71000, AT5G52940, AT2G33720, EXO70B2, AT2G04500, AT4G27590, CCR4, AT4G21216, AT5G35580, NAC044,
AT1G47320, AT5G25260, BSK1, AT1G31790, AT4G06479, NF-YA7, UGT71B5, AT3G05770, AT5G42092, MYB16, AT4G25390, NHL1, BAT5, AT3G62070, AT2G29620, BRL2, AT3G25200, AT3G10540, AT4G20006, Cand7, AT4G00165, AT5G66480, IAA16, NdhO, CSLB01,
AT3G15770, AT5G60710, CINV1, NUA, AT5G63690, AT2G01810, AT5G06165, NAC057, AT1G51370, MSR1, AT5G05990, NAC100, CLPS3, AT4G02870, AT1G17510, PUM15, AT5G24190, EXO70D1, AT5G65240, MIR169b, AT3G60450, AT2G04190, AT3G52250, ATNTT2, SEC8,
TT5, ABCG40, AT3G58920, DOF1, AT2G19880, AT4G18090, AT5G44820, AT3G28715, emb2204, ADL6, AT5G28000, SYP42, AT5G58840, RLP39, AT2G27520, AT1G29060, AT4G27660, ICR1, ETP2, UPL1, AT2G11190, ABCC5, p24beta2, AT2G34315, WAKL5,
TBL8, AT3G48950, AT5G09700, AT1G24200, AT3G11600, AT2G34750, AT1G29870, LPR2, GALS2, CYP76C1, AT4G11940, AT5G25530, AT5G09430, AT5G19110, MYB47, IMPA-8, AT3G56930, AT1G52000, AT2G05360, AT2G20720, GSTU1, ABCI8, ARI13, PIN8, WRKY11,
AT3G45070, LHCB3, AT1G50040, AT2G03130, AT5G56460, AT3G45500, AT1G18871, AT1G61105, AT1G66060, AT2G14550, AT4G05430, HMGB6, AT2G05110, AT4G12760, RPL23AB, AT5G10150, AT1G02540, UGT74D1, NAP1;1, AT4G32670, CYP96A5, CYP81D11, AT2G20350, HY5, AT4G23030,
AT3G43835, AT3G28918, AT4G02320, PUM18, AT1G34530, AT4G15075, CSLG1, AT5G22270, AT5G51410, NIK1, AT4G31630, AT4G09940, AT4G23530, AT1G06500, MYB39, MMP, AT3G44783, AT3G22770, AT1G77885, AT5G42785, AT3G46890, AT1G71530, MAP2B, AT3G13880, AT2G05090,
AT1G04680, c-NAD-MDH1, AT3G44713, AT4G22660, AT1G55690, AT1G76250, AT1G28040, REN1, AT2G38150, AT3G45990, AT4G20320, AT4G07803, AT3G04470, AT5G46040, RABG3c, HSFB4, NFU5, AT2G38800, AT5G51950, UMAMIT16-psi, CAMS1, AT1G71015, AT1G60240, AT5G41614, AT5G09940,
AT1G13680, PUM8, AT5G44375, AT3G47050, AT4G04170, KMS1, AT5G28520, SUVH5, AT3G52500, PAP9, AT4G17420, AT1G63295, AT1G36890, AT5G47000, AT1G73510, AT1G32970, AT4G12650, PLL2, CYTC-2, mtACP3, MEB2, AT5G38490, AT1G08240, PLL3, AT1G24147,
PUB12, SK16, AT5G35780, EIL2, AT2G10602, AT4G26920, AT1G09710, AT5G44300, AT1G23149, AT2G47870, LGT5, LEA3, RHA1, CYP71B33, JAG, CYP705A18, CKI1, TPS11, MAP65-5, HRS1, AT2G35750, AT5G48020, ERF104, AT4G37530, ACA11,
scpl30, GTG1, AT5G03435, AT1G20360, MAX2, TTN7, GBF1, AT3G61340, AT3G43970, CYCP4;2, AGT, CYP71B23, HB-8, DML2, AT5MAT, FUT8, BRH1, ARAD2, AT5G27140, AT5G17470, ABO6, AT5G59990, AT1G65845, MYC2, CRF2,
AT1G80570, ECT10, AT5G59930, PAP7, AT1G78800, AT4G30770, AT1G65750, AT5G14020, YUC9, AT2G25330, GATB, OXP1, AT5G22320, AT3G27870, AT3G27473, AT2G39000, CDF2, AT4G17908, PAP28, AT2G28150, AT3G01270, EMB3142, cPT5, FBA6, AT5G10760,
BAM6, AT1G36440, AT3G44760, UMAMIT7, AT5G01760, AT4G02880, AT1G71370, AT1G52190, AT5G55100, bZIP1, scpl23, BLH5, AT4G38710, AT5G37450, BLH11, AT5G60285, HHP1, AT4G37850, AT2G40560, GA2OX8, AT4G33040, AT5G13130, AT4G04690, AT5G58280, AT1G71300,
DPE1, AT2G24370, LAC16, AT3G44330, AT2G40990, AT3G08490, AT3G61290, AT4G17250, AT5G22540, ABCC15, AT4G02465, AT1G73885, AT1G34575, AT2G19060, AT1G26880, AT1G09320, AT5G49280, AT5G21020, MGL, AT4G12370, AT3G63510, NAI2, AT5G18510, AT3G21791, AT3G31425,
AOC1, CRF11, SDG21, AT3G17540, AT5G45475, AT5G25400, AT5G08391, CBL7, AT1G19540, LOX5, CID12, AT3G06450, FLA1, AT1G68440, PIN6, AT5G42530, RLP27, AT3G60680, AT1G64620, AT3G57790, AT2G36540, AT2G35080, AT2G19530, AT2G46150, BGLU2,
AT3G45400, TPX1, AT2G20080, AT2G44770, AT1G62225, AT2G29040, CSP41A, XIJ, PAO5, AT1G53635, CH1, AT2G04230, AT5G25410, AT3G04550, AT1G30260, OVA1, CYCP4;1, AT4G31080, APRR2, AT4G02630, MYB19, AT4G22940, AT5G24180, AT3G15330, AT3G53310,
AT1G12423, AT5G60380, AT1G11930, PTAC13, AT1G36922, AT4G03460, AT5G50360, LBD27, GR-RBP3, AT3G55860, AT3G59840, AT3G57880, NAC049, AT3G57350, ALS3, LINC1, PG1, AT1G06860, AT5G43390, AT5G62780, AT4G15860, AT4G37030, TRXF2, AT1G27050, AT2G27930,
AT5G44220, AT2G33430, AT1G03990, AT4G06557, AT5G38437, ABCG29, AT2G11778, AT4G28790, CRK2, HEMA3, AT2G31920, AT1G01640, WIH3, AT1G12320, AT2G03750, AT3G10405, AT2G44220, PTAC16, PGAZAT, MYB40, AT2G04680, GDC1, AT2G36261, UFO, AT1G62981,
RIC3, AT3G50030, AT1G23790, AT1G56145, AT5G42280, AT4G28170, AT3G49540, AME3, IQD7, HCA2, CLE13, AT1G24030, ADF5, AT1G51120, UGT74E2, AT5G51320, HB2, AT4G39690, ABCG41, AT1G47565, ERO1, AT2G03000, AT4G14260, AT5G01075, AT4G33590,
AT5G18755, AT5G43140, AT4G01280, PHB7, AGL77, AT2G37730, ABCG39, AT5G37200, ABCG26, UGT89B1, CHR8, CYP94B1, AT3G50640, FUT5, AT1G80220, AT3G24750, AT4G07460, AT5G19060, AT4G14276, AT4G05340, AT2G25460, AT1G21560, AT5G57510, AT1G30925, MRH6,
AT4G16720, AT5G26760, UKL5, AT2G36485, AT5G62960, PTF1, AT2G42300, AT1G11230, EXL5, AT3G42900, ACLA-1, NET4A, AT1G05700, AT1G54450, SK21, AT2G42370, AT2G47890, AT1G05205, AT4G00750, RBCS1A, AT1G11670, AT5G53490, MTO3, HYR1, FUS3,
AT4G13720, AT2G21780, AT2G05760, AT4G01515, GAD5, AT4G11040, AT4G15630, PRS, AT3G42150, AT3G43090, AT1G32120, AT3G55420, GA2OX2, AT1G07550, AT3G39230, WRKY26, AT3G58320, AK-LYS1, AL7, scpl47, AT2G05115, AT4G19980, AT1G72540, HCF136, UGT76D1,
AT3G29050, AT2G20790, AT3G51410, RALFL24, ACX1, MCM10, AT4G29620, AT3G21781, AT5G05657, ASP4, AT3G49300, AT3G32465, AT5G19840, SRC2, MIR2111b, AT2G25200, AT3G21680, AT1G15560, CRK12, AT3G19440, GR-RBP1, AT3G16330, EXPA12, ARF16, AT5G26912,
AT1G45246, XTH3, NCED4, AT5G49870, BGAL15, AT1G30760, AT5G28480, AT4G17700, BTI3, AT5G37320, AT1G71695, AT5G38670, AT1G47680, MIR399c, BON3, AT2G43255, SBT3.5, AT1G48060, LBD41, AT5G48360, AT5G39995, AT5G27430, AT4G33070, GGT4, ZFP8,
AT1G78860, 3BETAHSD/D1, AT3G52350, AT1G71700, AT2G29995, CSLB06, AT1G35350, AT1G30150, CRK13, AT3G20850, AT1G78190, CHR4, TXND9, AT2G05790, CYP71B37, AT3G45570, AT2G18690, MLO5, AT2G31035, HEXO3, AT1G62270, AT4G24910, AT2G41250, AT3G24420, AT5G63220,
AT3G61750, AT1G73120, AT1G66210, VEP1, AT4G09100, AT1G48268, ABCG31, PUB24, AT3G06520, HMA1, AT3G15830
